TIGD1 (tigger transposable element derived 1)
Homo sapiens, ChEA3 tissue library, cervix

Content: genes co-expressed with the factor in samples of this tissue

Co-expressed genes (300):
B4GALNT2, TRAPPC3L, ERVW-1, APOL4, INTU, CFAP69, GADL1, CCDC169, FGF13, EFHC1, AKR1B15, CCDC122, UNC80, CYB5R5, ERVFRD-1, WASH5P, ZNF471, ZNF445, RP11-124L9.2, TMC2, RP11-453N18.1, ADAM32, CLN5, NXNL2, RANBP17,
POLR2J2, SZT2, LTO1, POTEC, SMAD2, ATP10B, NOPCHAP1, AVL9, PDE10A, STK33, ZNF37BP, ZC3H11D, ZNF7, RPAP2, CCDC144BP, ASH1L, EPPIN, ZNF780A, MEGF11, ZNF562, RP11-829H16.5, SHC4, RP11-203I2.2, VPS13B, DDHD1,
RGR, TMEM182, B3GAT1, CLASP2, NFX1, NANOGP1, FBXO15, HIF1AN, OPHN1, ARHGAP11B, NUTM2G, ALMS1, RP11-532F6.2, TUBB4BP2, DDX18P5, FAM228B, THADA, YAF2, RP11-345I18.4, DELEC1, RP11-162A12.3, MDM4, SMG1, KANSL1, KLC1,
PATE4, FRK, RNF113B, ZNF814, PSMD10P1, CAPS2, HMGB1P23, FNTA, TECRL, DDX18P1, NUDT13, ORC4, FAM241A, SLC27A1, LDHAL6CP, TANC2, HELLS, SRD5A1, TAS2R30, VPS26BP1, POLR2J3, ARID2, AC024560.3, ENOSF1, C2CD3,
RP11-646I6.3, RP11-484L7.2, DCAF13P2, TAS2R18P, RBM15, MTRFR, C12orf76, NRDE2, SCAI, VPS13D, GAPDHP39, RP11-420K10.1, TTC34, CDC42P1, MYO19, ZNF224, AP000347.2, POLQ, TEX9, RP1-224A6.8, URB1, BLOC1S6, AP002962.1, KIAA0825, CEP192,
AP004289.1, MED17, HNRNPMP1, SMG1P3, TNPO1P1, RBM28, CYP46A1, RP11-173G21.1, SCUBE3, DOCK5, RP11-11M20.2, SECISBP2, TMEM45A, CHP2, STAG3L5P, SPDYE16, MIPOL1, ACOT11, CENPP, SMG1P7, PHYKPL, EFCAB3, WDR27, CTD-2522E6.4, ZNF655,
PCDHA4, STAG3L3, RP11-2H8.4, ANKRD36C, ARL17A, ANKRD36, CEP295, SFXN2, EIF3FP1, USP34, ACSM2A, ZNF415P1, MTO1, RP11-214J9.1, RP11-420B22.2, KATNAL2, RP11-124L9.1, RP11-767L7.1, SHPRH, COL27A1, TOP3A, RP5-966M1.4, OTULIN, CSPG4P12, POLE,
SPG11, HECTD4, CCDC144A, RGPD8, TYRO3P, POTEI, TBC1D8, NR2C2, SARM1, ARID1B, COA1, RNF213, KPNA5, SMYD4, UBE2V2P4, KDM5A, RP11-1264N5.1, ZNF460, RP5-1041C10.3, ERCC6L2, SPATA12, MMS22L, FCRL5, RP11-395P16.1, ZNF587B,
MGA, RP11-775J23.2, RP11-288K12.1, OGG1, SMG1P4, RP11-17E4.1, DNAH11, TPST2P1, CEP295NL, SULT1C5P, PCF11, SMG1P1, WEE1, S100PBP, RP11-75A9.3, AC010240.2, STAG3L2, ESYT3, CEP72, LRRC37A2, NSD1, RPL31P58, CARS1, KCTD9P5, RNF138P1,
CCT6A3P, RAB5CP1, SORBS2, SYNE2, RPL7L1P2, RPL7P14, YRDCP2, RP11-436M15.1, RP11-603K19.1, ARGFXP2, ZBED6, MORC4, ABI2, SLC22A23, RP11-820K3.4, CFLAR, CTC-463N11.1, TOGARAM2, RCC2P4, ATM, XRRA1, RP11-322D14.1, OR13K1P, CPLANE1, NF1,
INPP4A, PDHA1P1, AL354822.1, FARP1, AGO3, TRNT1, SFT2D2, ZNF324, ZSCAN30, AACS, C22orf39, RP5-916O11.3, RP11-39E3.4, NME9, RPL7L1P3, SULT1B1, GPR135, HEMK1, RP1-315G1.1, AL356585.1, AL356585.2, RP11-974F13.5, WTIP, IGFL4, NDUFA9P1,
AP004290.1, DZIP1L, TSEN2, CTD-2311M21.2, SLC22A5, RP11-801G16.2, SPTLC3, TRA2B, KNOP1P2, RP11-98J23.1, FANCB, RP11-792A8.1, PFN1P2, PRMT1P1, SLC6A20, EDDM3CP, SPRYD4, ANGPTL7, RP11-343C2.10, FTH1P24, RP11-211A18.2, TRAPPC9, MDN1, CEP68, RP11-1023L17.2
